Organism: Homo sapiens
Source: miEAA, miRPathDB GO Cellular component mature

microRNAs (6):
hsa-miR-920, hsa-miR-5591-5p, hsa-miR-6726-5p, hsa-miR-4798-3p, hsa-miR-4300, hsa-miR-3680-5p

microRNA set: anchored component of external side of plasma membrane
